ENO1-IT1
Homo sapiens, miEAA, NPInter mature

microRNAs (2):
hsa-miR-106a-3p, hsa-miR-129-5p
